# pyrimidine ribonucleoside biosynthetic process (GO:0046132)

Organism: Caenorhabditis elegans
Source: WormEnrichr library Coexpression Predicted GO Biological Process 2018
Set type: genes predicted for the term from their co-expression with genes already linked to it

Genes (128):
ech-6, arx-3, ZK512.4, art-1, F54C8.7, R07E4.3, fkb-1, his-71, eat-16, cht-4, exos-4.1, C43E11.9, lmtr-2, ric-3, ddp-1, C36E6.2, ral-1, rfk-1, mev-1, prdx-6, sod-1, tomm-40, cri-3, ndub-3, mrpl-16,
mrps-18A, ndus-8, rpl-26, wah-1, etfa-1, pfut-1, cox-7C, C47G2.3, rpl-29, mrpl-58, tin-9.1, lin-3, ndx-9, ace-3, C01G10.7, lsm-6, eif-3.K, vha-14, R06C1.4, emre-1, cal-5, natb-1, T02H6.11, gtf-2A2, F53E10.6,
F45H10.2, sec-11, C34C12.8, mai-2, vha-2, skr-3, nxt-1, Y52B11A.3, mec-6, cox-6A, vab-9, mrps-12, psme-3, arx-7, tomm-20, mrps-7, tin-10, F56B3.11, swt-7, asp-13, mrps-16, F37F2.2, F40A3.3, gcy-34, lgc-54,
ipp-5, wht-1, C14B9.10, tomm-7, rcan-1, sdhd-1, srp-1, Y22D7AL.10, rpl-38, arx-5, Y116A8C.30, Y54G11A.9, rps-21, asg-2, rer-1, W04C9.2, unc-87, har-1, cox-17, ndua-7, sec-61.B, twk-18, mrpl-24, mrpl-55, nhr-31,
tppp-1, cuc-1, F23C8.13, arf-6, ndab-1, ndx-4, coq-3, Y53G8B.1, Y41E3.8, romo-1, cyn-3, tni-1, nduf-6, slc-25A10, mrpl-39, rpl-35A, rnh-1.0, mlc-5, ciao-1, timp-1, F09E5.3, T27E9.2, iff-2, gfrp-1, mrpl-20,
rab-6.1, tin-13, bli-5
